Organism: Xenopus tropicalis
Source: Alliance of Genome Resources disease annotations
Evidence codes: IEA electronic annotation

Associated genes (3):
- ace (angiotensin I converting enzyme): marker via orthology, IEA based on Ace (Rno)
- agt (angiotensinogen): implicated via orthology, IEA based on AGT (Hsa)
- mthfr (methylenetetrahydrofolate reductase (NAD(P)H)): implicated via orthology, IEA based on MTHFR (Hsa)

Disease: coarctation of the aorta
A congenital heart disease that is characterized by the luminal narrowing of the thoracic aortic arch, typically located just beyond the left subclavian artery. This narrowing creates an obstruction that can lead to significant cardiovascular complications, including systemic hypertension, left ventricular hypertrophy, and eventually heart failure.
Identifier: DOID:0051054
Synonyms: Aorta Coarctation; Aorta Dominant Coarctation; Aortic Coarctation; Aortic Coarctations; Coarctation of Aorta; Coarctation of Aorta Dominant
Parent terms: is a congenital heart disease
